Relations of Homo sapiens DNAJC7 in MSigDB transcription factor motif sets, through Pathway Commons

DNAJC7 has its expression controlled by AR; CREB1; ELK1; GABPA; GABPB1; GABPB2; GTF2A1; GTF2A2; GTF3A; LEF1; MAFG; NFE2L1; PAX4; PPARA [PMID 19710929]; SP1; SP3; STAT6; TLX2; TP53.